Organism: Homo sapiens
Source: Enrichr library Rummagene signatures
Set type: gene sets mined from supplementary tables of open-access papers
Resource: https://rummagene.com/

Labelled down (23):
AKR1B1, APOE, ATP1A1, CA3, CDK4, CKS1B, COL11A1, CPE, DCN, FABP3, GPX1, LDHB, MAGED1, MMP2, MYH7, PSMB4, PSMD4, RPSA, RPSA2, STMN1, THBS3, TPM3, YWHAZ

Set: PMC3102668-pone.0019774.s021.xls-LR4 Vs LR3-down Regulation-Human Gene
Study: PMC3102668
